NCIH2126
Homo sapiens, Harmonizome dataset CCLE Cell Line Gene CNV Profiles

Set type: cell line
Association: gene-cell line associations by copy number variation of gene across cell lines
Measurement: copy number variation by microarray

High copy number (487):
CGB8, MIR4324, PPFIA3, CGB1, KCNA7, FTL, LIN7B, TRPM4, CGB3, NTF4, C19orf73, SNRNP70, LHB, DHDH, HRC, GYS1, BAX, SNAR-G2, RUVBL2, SNAR-G1, HSD17B14, ZFYVE9, NUCB1, CGB2, CGB7,
CGB5, BCAT2, PLEKHA4, PPP1R15A, TULP2, FUT2, FGF21, FUT1, RASIP1, IZUMO1, MAMSTR, DKKL1, TEAD2, SLC6A16, CD37, GABRG1, YIPF7, GUF1, GNPDA2, GGT3P, GABRA2, ATP8A1, FSTL5, RALYL, GRXCR1,
RAVER2, GAMT, DAZAP1, ADAMTSL5, PCSK4, REEP6, PLK5, C19orf25, MBD3, MEX3D, APC2, UQCR11, CHIA, LINC00971, NDUFS7, RPS15, TCF3, KCTD8, LCE1D, NTM, GRM3, ELAPOR2, TP53TG1, CROT, TMEM243,
ABCB4, DMTF1, MAML3, ABCB1, NAIP, SNRPG, PCYOX1, TIMCC, TIA1, SNRNP200, LINC00221, LETR1, LINC00924, FAM174B, RGMA, ITPRIPL1, NCAPH, PCAT18, C15orf32, ST8SIA2, LINC00930, KCTD1, LCE3B, EXOC4, GAPT,
C2orf42, MIR3127, CNNM4, ANKRD39, CNNM3, ANKRD23, SEMA4C, GUSBP9, AKR1B1, BPGM, SLC35B4, LRGUK, AQP4, JAK1, FAM178B, LMAN2L, FER1L5, ARID5A, KANSL3, NEURL3, LINC01816, CHST10, NMS, LONRF2, PLK2,
AKR1B10, AKR1B15, HSPA13, ABCC13, MIR3175, CALD1, SAMSN1, SAMSN1-AS1, LOC388813, LCE1E, RAB3C, ASAP1-IT2, MIR5194, BCYRN1, ASB9P1, ASAP1, LOC100507217, PDCL3, ARPC1B, ARPC1A, MYH16, CHD2, RBM11, MIR4749, PNKP,
NRIP1, RBM33, NR2F2, MIR1469, FUZ, MED25, PTOV1-AS1, PTOV1, RPL31, FAHD2B, FLT3LG, KASH5, ALDH16A1, PTH2, GFY, PIH1D1, SLC17A7, CYRIB, SPATA8, RPL13A, RPS11, SNORD35A, MIR150, SNORD32A, SNORD33,
SNORD34, SNORD35B, RRAS, PRRG2, PRR12, LINC00052, CRLF3, C2orf92, ZAP70, MCTP2, AP2A1, MIR9-3HG, LINC00928, RHCG, MIR9-3, TMEM131, TMEM98, ACTR1B, NRXN1, COX5B, PEX11A, PLIN1, WDR93, MESP2, MESP1,
MIR5088, ADM5, ARPIN, ANPEP, MIR5094, AP3S2, ARPIN-AP3S2, IRF3, SCAF1, NOSIP, TICRR, UNC50, COA5, MGAT4A, HDDC3, FES, MAN2A2, FURIN, RCCD1, UNC45A, SV2B, PRC1-AS1, PRC1, VPS33B, CNGA3,
INPP4A, TXNDC9, CPT1C, BLM, RLBP1, LINC00923, ABHD2, POLG, FANCI, MRPS11, MRPL46, TSKS, DET1, MIR3529, MIR1179, MIR7-2, AEN, ISG20, TBC1D17, MIR4750, AKT1S1, MFGE8, ACAN, HAPLN3, AFF3,
PRMT1, NPAS2, TBC1D8, BCL2L12, FCGRT, NLRP2, KIF7, MRPL30, C2orf15, MITD1, LIPT1, TSGA10, CRACDL, VWA3B, NTRK3-AS1, GSDMC, IL4I1, GP6, CRTC3, WSCD1, RCN3, LYG2, EIF5B, LYG1, ARRDC4,
NTRK3, IDH2, NGRN, GABARAPL3, REV1, NUDT5, LCE3C, AGBL1, ZNF710, SLCO3A1, GDPGP1, CIB1, SEMA4B, TTLL13, EPS8L1, RDH13, ZNF774, CDC123, TNNT1, PTPRH, DNAAF3, TNNI3, SYT5, MIR4714, FAM169BP,
SYNM, LRRC28, TTC23, IQGAP1, RNF34, PPP1R12C, PGPEP1L, MEF2A, IGF1R, ANAPC5, CAMKK2, KDM2B, PPIAL4E, GPX7, ISL2, P2RX4, TMEM233, P2RX7, PRPF38A, ORC1, CC2D1B, SHISAL2A, COA7, ZYG11B, LINC00977,
ZYG11A, PRKAB1, HSPB8, LINC00934, MCIDAS, CCNO, ASB17, HNF1A, HNF1A-AS1, OASL, C12orf43, IFI44, IFI44L, PTGFR, DMRTB1, TUT4, SLC25A3P1, LOC645166, DHX29, RNU5E-1, RNU5D-1, ECHDC2, PODN, MIR1178, ACADS,
SLC44A5, MSH4, SNORD45C, SNORD45A, ACADM, RABGGTB, SNORD45B, SLC1A7, BICDL1, SEC61A2, DNAJB4, GIPC2, CIT, SCP2, MYO1D, MIR4700, UNC119B, SRRM4, MLEC, CABP1, CZIB, CPT2, MAGOH, ETFA, MIR4498,
RAB35, ZZZ3, ADGRL4, SPPL3, POP5, LHX8, PDE4D, FPGT, ERICH3, DHTKD1, NDC1, MIGA1, USP33, SLIT3, PIGK, LOC100507564, ST6GALNAC3, MIR651, RPLP0, GCN1, RCN2, FUBP1, NEXN, NBPF14, LRP8,
NLRP1, NBPF15, PIN1P1, DIO1, IFT25, ALG6, SLC35D1, DLEU2L, ITGB3BP, ANKRD13C-DT, LRRC40, ST6GALNAC5, ODF4, PXN-AS1, PXN, RNF10, INSL5, DYNLT5, NEGR1-IT1, YIPF1, MIR4422, GLIS1, LRRC7, IL23R, COX6A1,
TRIAP1, PGM1, MIR4303, IL12RB2, FOXD3, MIR135A2, C1orf141, MIER1, ACOT11, MIR186, ZRANB2, ZRANB2-AS1, SERBP1, DNAI4, ANKRD13C, LINC00466, CTH, MIR1251, PLA2G1B, SIRT4, NRAV, RPE65, DEPDC1, COQ5, MIR101-1,
MIR3671, MIR3117, DNAJC6, LOC100507634, PRKAA2, POTEM, PLPP3, CCDC60, ATG4C, SPRR4, SPRR1A, MSI1, GATC, SRSF9, DYNLL1, MRPL37, MIR4781, CYB5R5, CDCP2, CLLU1, CLLU1-AS1, BTG1, LCE6A, SMCP, SPRR2C,
SPRR2G, SPRR2F, SPRR3, LORICRIN, LELP1, PRR9, SPRR1B, SPRR2D, SPRR2A, SPRR2B, SRSF11, TTC4

Low copy number (449):
BSG, RNF126, POLRMT, NDUFA1, ABCA7, CIMAP1D, NETO1, GZMM, LRP4, VKORC1, ZNF668, MADCAM1, R3HDM4, CNN2, USP6NL, AZU1, ZNF646, PRSS53, CDC34, FGF22, MIR3187, TPGS1, VPS41, PALM, NUDT12,
TMEM259, PLPPR3, MISP, HCN2, GRIN3B, POLR2E, WDR18, ARHGAP45, PTBP1, MIR4745, ECHDC3, SLC38A9, ERP44, SPON1, RAB3A, GPX4, OR4F17, ACTL6A, MBP, BOD1L2, NARS1, FECH, ST8SIA3, MIR3591, MIR122,
LOC100505549, SNORD115-22, SNORD115-23, SNORD116-20, SNORD115-25, SNORD115-24, SNORD115-26, SNORD115-30, SNORD115-48, SNORD115-31, SNORD64, SNORD116-21, SNORD116-27, SNORD115-28, SNORD115-33, SNORD116-2, SNORD116-3, SNORD116-1, HERC2P7, SNORD116-4, SNORD116-8, SNORD116-9, SNORD116-25, SNORD115-44, ELANE,
LINC01002, SNORD108, PWAR5, SNORD116-22, MED16, FSTL3, PWARSN, SNORD116-28, SNORD116-23, SNORD116-12, SNORD116-26, SNORD116-24, SNORD107, PWAR4, SNORD115-45, PRSS57, SNORD115-40, SNORD115-42, NPAP1, SNORD116-7, GOLGA8EP, SNHG14, SNORD115-2, SNORD116-5, SNORD115-3,
PWAR1, SNORD116-10, C2CD4C, SNORD115-37, LINC00929, NIPA1, SNORD116-14, SNORD116-15, SNORD116-13, SNORD116-11, PRTN3, SNORD116-18, SNORD116-19, SNURF, LINC-ROR, SNORD115-41, SNORD115-47, SNORD116-6, SNORD116-17, GOLGA8IP, SNORD115-39, WHAMMP3, SNORD115-1, SNORD115-38, SNORD115-32,
SNORD115-35, CFD, SNORD116-16, SNORD115-34, PPP2R2B, PDE4C, SNORD116-29, TOPORS, TZMP1, RIGI, NDUFB6, HERC2P2, GAD2, MYO3A, NIPA2, MIR4715, ZMIZ1-AS1, SMCO2, BCL2, MBD5, GOLGA6L1, ZEB1, TUBGCP5, LMAN1, GRP,
RAX, ZNF532, NDN, MKRN3, MIR4508, B4GALT6, SLC25A52, TRAPPC8, RNF125, INVS, KISS1R, LOC283683, CELF2, PLPP2, AKAP8L, SNORD115-27, SPMAP2, RNF138, CRACR2A, ACO1, SNRPN, UBE3A, ZNF271P, ZNF24, ZNF396,
INO80C, BACH2, MIR3975, MIR187, C18ORF21, MIR302F, DSC2, DSC1, DPY19L2P2, DSC3, GALNT1, CPLX4, GAB1, OACYLP, MAGEL2, TTR, LOC100652770, MEP1B, WBP11P1, ARID3A, SNORD115-20, LMCD1-AS1, MIER2, DTNA, DSG1,
KLHL14, DSG3, SLC39A6, ELP2, SMAD9, PIK3C3, MAPRE2, NOL4, AQP4-AS1, PALLD, FHIT, GOLGA8S, ASXL3, TPGS2, MIR4318, KC6, SNORD115-6, SNORD115-4, ONECUT2, ENTPD1-AS1, CLIP4, SGK1, CC2D2B, SNORD115-13, SNORD115-17,
SNORD115-19, SNORD115-16, SNORD115-18, SNORD115-14, DSG2, CPQ, SNORD115-21, PWRN1, SNORD115-15, MIR5583-2, MIR5583-1, SYT4, LOC100131655, SDHAP2, ZNF236, DSG4, MIR4756, TIMM21, FBXO15, CHST11, PSTPIP2, ATP10A, SLC14A1, C18orf63, CYB5A,
SNORD115-7, GOLGA2P7, LOC440300, GOLGA6L4, SEC11C, SLC66A2, HSBP1L1, TXNL4A, GALR1, HAUS1, ATP8B1, PWRN2, CNDP1, ZNF407-AS1, PTGR3, TSHZ1, CNDP2, LINC00908, TNFRSF19, ARK2N, ZNF397, ZSCAN30, MIR4319, EPG5, HDHD2,
KIAA1328, SMIM21, ALPK2, SALL3, ATP5F1A, DIPK1C, SHC2, SNORD58C, SNORD58B, MIR1539, SNORD58A, RPL17, RPL17-C18orf32, C18orf32, ACAA2, SCARNA17, SNORD115-8, SERPINB13, SERPINB12, SERPINB2, HMSD, VPS4B, KDSR, SERPINB7, SERPINB3,
SIGLEC15, ELOA3BP, ELOA2, ELOA3P, ELOA3DP, MC4R, CDH2, IER3IP1, ALPI, MIR4743, MIPEPP3, C18orf54, STARD6, PMAIP1, ZNF516, ZCCHC2, MIR4744, CCDC178, SNORD115-43, SNORD115-11, SNORD115-29, SNORD115-36, SDHAP1, CDH20, SERPINB4,
LOC400654, SERPINB10, AKAP13, CHST9, RBFA, PARD6G-AS1, ZBTB7C, SNORA37, POLI, LIPG, HHAT, LOC339298, SMAD7, DYNAP, SBNO2, TXNL1, ARK2C, SERPINB5, ZDHHC14, CCDC68, RAB27B, ADNP2, CYFIP1, PHLPP1, LOC100505474,
MOCOS, CFAP53, MBD1, CXXC1, SMAD2, PARD6G, PIAS2, GABRB3, ATP9B, LOC642423, JAK2, TEAD4, NFATC1, ZNF407, MIR4320, SERPINB8, LOC100128714, RNF152, RIT2, ST8SIA5, SMOC2, RELCH, SKA1, DYM, GAREM1,
NXN, MBD2, CDH19, SNORD115-9, SNORD115-12, SNORD115-5, KATNAL2, MIR4529, THSD7A, DHRS4L2, MIR5011, DSEL, SNORD115-10, SNORD109A, SNORD109B, MIR924HG, TNFRSF11A, RTTN, RPRD1A, LINC00305, CTDP1, LINC01242, IFNA7, IFNA10, GRIK2,
CD226, FNDC3B, SERPINB11, TCF4, PIGN, SETBP1, FHOD3, OR4N3P, KRT16P2, GOLGA8DP, MSC, LOC646762, REREP3, MRO, TMX3, LOC100132891, CTIF, KANK1, SEPTIN7, SOCS6, MAD1L1, MAPK4, TRAM1, LOXHD1, LOC339166,
IFNA16, PRDM14, LOC100505817, LOC286190, LACTB2, LINC01630, MEX3C, LOC286189, MALT1, SLCO5A1, SULF1, ME2, CBLN2, GSTM2, NCOA2, LINC00293, LOC100287846, PRSS2, CCDC102B, CCBE1, CSPP1, SNORD87, SNHG6, IFNA17
